# amelogenesis imperfecta hypomaturation type 2A3

Organism: Rattus norvegicus
Source: Rat Genome Database disease ontology annotations
Evidence codes: ISO sequence orthology; ISS sequence or structural similarity

An amelogenesis imperfecta caused by homozygous mutation in the WDR72 gene.

Genes annotated directly (1):
- Wdr72 (WD repeat domain 72): ISO from CTD; ISO from OMIM; ISO from ClinVar PMID:19853237; 1 more

Identifier: DOID:0110061
Synonyms: AI2A3; amelogenesis imperfecta hypomaturation type IIA3; amelogenesis imperfecta type IIA3; WDR72-RELATED DISORDER
Parent terms: is a autosomal recessive disease; is a Amelogenesis Imperfecta Hypomaturation Type
